GO term: homocysteine desulfhydrase activity
Species: Sus scrofa
Database: Gene Ontology annotations
Description: Catalysis of the reaction: L-homocysteine + H2O = 2-oxobutanoate + hydrogen sulfide + NH4+ + H+.
Identifier: GO:0047982
Parent terms: is a carbon-sulfur lyase activity
Aspect: molecular function
Evidence codes: IEA electronic annotation

Genes annotated directly (1):
- CTH (cystathionine gamma-lyase): enables, IEA
